Organism: Homo sapiens
Source: Harmonizome dataset COMPARTMENTS Text-mining Protein Localization Evidence Scores
Set type: cellular component
Association: protein-cellular component associations from automated text-mining of biomedical literature
Measurement: association by text-mining

Genes (60):
- ULK3 (unc-51 like kinase 3)
- CNTN2 (contactin 2)
- PITPNM2 (phosphatidylinositol transfer protein membrane associated 2)
- CALB1 (calbindin 1)
- PVALB (parvalbumin)
- GAP43 (growth associated protein 43)
- PDE1C (phosphodiesterase 1C)
- SRGAP1 (SLIT-ROBO Rho GTPase activating protein 1)
- PDYN (prodynorphin)
- SLC17A6 (solute carrier family 17 member 6)
- CCK (cholecystokinin)
- ZIC2 (Zic family zinc finger 2)
- GDF7 (growth differentiation factor 7)
- ZIC1 (Zic family zinc finger 1)
- LSAMP (limbic system associated membrane protein)
- BDNF (brain derived neurotrophic factor)
- NTM (neurotrimin)
- SCN10A (sodium voltage-gated channel alpha subunit 10)
- PITPNM1 (phosphatidylinositol transfer protein membrane associated 1)
- SLC17A7 (solute carrier family 17 member 7)
- ULK1 (unc-51 like autophagy activating kinase 1)
- SYNPR (synaptoporin)
- SCN2A (sodium voltage-gated channel alpha subunit 2)
- CAMK4 (calcium/calmodulin dependent protein kinase IV)
- LRP8 (LDL receptor related protein 8)
- PAX2 (paired box 2)
- MEIS1 (Meis homeobox 1)
- CALB2 (calbindin 2)
- RAB40AL (RAB40A like)
- SST (somatostatin)
- PROX1 (prospero homeobox 1)
- BTC (betacellulin)
- HES5 (hes family bHLH transcription factor 5)
- GRIK1 (glutamate ionotropic receptor kainate type subunit 1)
- KCNA4 (potassium voltage-gated channel subfamily A member 4)
- KARS1 (lysyl-tRNA synthetase 1)
- PHF1 (PHD finger protein 1)
- PFN1 (profilin 1)
- NGF (nerve growth factor)
- FGF8 (fibroblast growth factor 8)
- BCAR1 (BCAR1 scaffold protein, Cas family member)
- KCNC1 (potassium voltage-gated channel subfamily C member 1)
- CA13 (carbonic anhydrase 13)
- VLDLR (very low density lipoprotein receptor)
- GRM2 (glutamate metabotropic receptor 2)
- BMP6 (bone morphogenetic protein 6)
- CYLD (CYLD lysine 63 deubiquitinase)
- OLIG2 (oligodendrocyte transcription factor 2)
- CCND2 (cyclin D2)
- NTF4 (neurotrophin 4)
- WNT1 (Wnt family member 1)
- DBN1 (drebrin 1)
- BSN (bassoon presynaptic cytomatrix protein)
- GRIA4 (glutamate ionotropic receptor AMPA type subunit 4)
- RELN (reelin)
- JAG1 (jagged canonical Notch ligand 1)
- SEMA3A (semaphorin 3A)
- SLC1A3 (solute carrier family 1 member 3)
- CRK (CRK proto-oncogene, adaptor protein)
- FOS (Fos proto-oncogene, AP-1 transcription factor subunit)

Gene list: dentate gyrus mossy fiber
Distinctive, unmyelinated axons produced by granule cells. (Gene Ontology, GO_0044302)
